Organism: Rattus norvegicus
Source: Gene Ontology annotations
Aspect: biological process
Evidence codes: IEA electronic annotation; ISO sequence orthology; ISS sequence or structural similarity

Genes annotated directly (3):
- Tppp (tubulin polymerization promoting protein): involved in, ISS; IEA; ISO
- Bex4 (brain expressed, X-linked 4): involved in, ISS; ISO
- Fry (FRY microtubule binding protein): involved in, ISO

GO term: negative regulation of tubulin deacetylation
Any process that stops, prevents or reduces the frequency, rate or extent of tubulin deacetylation.
Identifier: GO:1904428
Synonyms: down regulation of tubulin deacetylation; down-regulation of tubulin deacetylation; downregulation of tubulin deacetylation
Parent terms: is a negative regulation of protein modification process; is a regulation of tubulin deacetylation
Regulates: negatively regulates tubulin deacetylation
